Organism: Mus musculus
Source: Rat Genome Database disease ontology annotations
Evidence codes: IAGP association of genotype and phenotype; ISO sequence orthology

Genes annotated directly (7):
- Foxp1 (forkhead box P1): ISO from ClinVar PMID:25741868
- Ntf3 (neurotrophin 3): IAGP from MouseDO
- Ccn1 (cellular communication network factor 1): IAGP from MouseDO
- Ptpn11 (protein tyrosine phosphatase, non-receptor type 11): ISO from ClinVar PMID:11992261
- Tgfb2 (transforming growth factor, beta 2): ISO from ClinVar
- Bmp2 (bone morphogenetic protein 2): ISO from ClinVar
- Tpm1 (tropomyosin 1, alpha): ISO from ClinVar PMID:28359939

Disease: atrial heart septal defect 1
An atrial heart septal defect type 1 associated with variation in the region 5p.
Identifier: DOID:0110106
Synonyms: ASD1; atrial septal defect 1
Parent terms: is a atrial heart septal defect
